Organism: Homo sapiens
Source: Harmonizome dataset GO Biological Process Annotations 2015
Set type: biological process

Genes (8):
- ABCG5 (ATP binding cassette subfamily G member 5)
- ABCG8 (ATP binding cassette subfamily G member 8)
- NR1H3 (nuclear receptor subfamily 1 group H member 3)
- OXT (oxytocin/neurophysin I prepropeptide)
- OXTR (oxytocin receptor)
- TFF2 (trefoil factor 2)
- UCN (urocortin)
- WNK4 (WNK lysine deficient protein kinase 4)

Gene set: negative regulation of digestive system process
Any process that decreases the frequency, rate or extent of a digestive system process, a physical, chemical, or biochemical process carried out by living organisms to break down ingested nutrients into components that may be easily absorbed and directed into metabolism. (Gene Ontology, GO_0060457)
Link: http://amigo.geneontology.org/amigo/term/GO:0060457
